Organism: Homo sapiens
Source: Probes & Drugs

Targets (4):
- CYP2C19 (cytochrome P450 family 2 subfamily C member 19): biochemical pActivity 5.9
- CYP2C9 (cytochrome P450 family 2 subfamily C member 9): biochemical pActivity 5.6
- HIF1A (hypoxia inducible factor 1 subunit alpha): biochemical pActivity 5.5
- LEF: biochemical pActivity 5.4

Compound: PD227263
